Signature: Viral_Zekri08_11genes_BiologicalProcessDownRegulated
Species: Homo sapiens
Database: GeneSigDB
Description: Table 6: Genes involved in the Biological Process of the down regulated genes
Tissue: Viral
Study organism: Human
Platform: Custom cDNA Array
Source paper: PMID 18959789, Table61

Genes (10):
FBXO22, FGR, HSF4, KLF6, NRXN2, OAS2, PHKA2, PTTG1, RNF34, SEC61A1
